positive regulation of protein processing
Homo sapiens, Harmonizome dataset GO Biological Process Annotations 2023

Any process that increases the rate, frequency or extent of protein maturation by peptide bond cleavage. (Gene Ontology, GO_0010954)

Link: http://amigo.geneontology.org/amigo/term/GO_0010954
Set type: biological process
Association: gene-biological process associations from curated gene annotations
Measurement: association by literature curation

Genes (21):
- ADAM8 (ADAM metallopeptidase domain 8)
- ANGPTL8 (angiopoietin like 8)
- ANXA2 (annexin A2)
- ASTL (astacin like metalloendopeptidase)
- BAG2 (BAG cochaperone 2)
- CCBE1 (collagen and calcium binding EGF domains 1)
- CLEC3B (C-type lectin domain family 3 member B)
- ENO1 (enolase 1)
- F12 (coagulation factor XII)
- GSN (gelsolin)
- HPN (hepsin)
- KLKB1 (kallikrein B1)
- MELTF (melanotransferrin)
- MYH9 (myosin heavy chain 9)
- NKD2 (NKD inhibitor of Wnt signaling pathway 2)
- NLRC4 (NLR family CARD domain containing 4)
- PLGRKT (plasminogen receptor with a C-terminal lysine)
- RHBDD1 (rhomboid domain containing 1)
- S100A10 (S100 calcium binding protein A10)
- TNP1 (transition protein 1)
- TNP2 (transition protein 2)
